# diphthine synthase activity

Organism: Saccharomyces cerevisiae S288C
Source: Gene Ontology annotations
Aspect: molecular function
Evidence codes: RCA reviewed computational analysis

Catalysis of the reaction: 2-[(3S)-amino-3-carboxypropyl]-L-histidyl-[translation elongation factor 2] + 3 S-adenosyl-L-methionine = diphthine-[translation elongation factor 2] + 3 H+ + 3 S-adenosyl-L-homocysteine.

Genes annotated directly (1):
- DPH5 (diphthine synthase): enables, RCA (part of protein histidyl modification to diphthamide; occurs in cytosol; has input 2-[3-carboxylato-3-(methylammonio)propyl]-L-histidine dizwitterion; has input S-adenosyl-L-methionine zwitterion; has output hydron); RCA (part of protein histidyl modification to diphthamide; occurs in cytosol; has input 2-(3-amino-3-carboxypropyl)-L-histidine dizwitterion; has input S-adenosyl-L-methionine zwitterion; has output hydron); RCA (part of protein histidyl modification to diphthamide; occurs in cytosol; has input S-adenosyl-L-methionine zwitterion; has input Peptide 2-[3-carboxy-3-(dimethylammonio)propyl]-L-histidine; has output hydron)

Identifier: GO:0004164
Parent terms: is a protein methyltransferase activity; is a S-adenosylmethionine-dependent methyltransferase activity
